cellular response to UV-B
Gallus gallus, Gene Ontology annotations

Any process that results in a change in state or activity of a cell (in terms of movement, secretion, enzyme production, gene expression, etc.) as a result of a UV-B radiation stimulus. UV-B radiation (UV-B light) spans the wavelengths 280 to 315 nm.

Identifier: GO:0071493
Synonyms: cellular response to medium wave ultraviolet light stimulus; cellular response to medium wave ultraviolet radiation stimulus; cellular response to UV-B light stimulus; cellular response to UV-B radiation stimulus; cellular response to UVB light stimulus; cellular response to UVB radiation stimulus
Parent terms: is a response to UV-B; is a cellular response to UV
Aspect: biological process
Evidence codes: IEA electronic annotation

Genes annotated directly: involved in, IEA (7):
CRIP1 HYAL1 HYAL2 HYAL3 MAPK11 MAPK14 STK11
